Disease: Adult-onset chronic progressive external ophthalmoplegia with mitochondrial myopathy
Species: Homo sapiens
Database: Orphanet rare diseases and associated genes
Description: A rare mitochondrial disease characterized by adult onset of progressive external ophthalmoplegia, exercise intolerance, muscle weakness, manifestations of spinocerebellar ataxia (e.g. impaired gait, dysarthria) and mild motor peripheral neuropathy. Respiratory insufficiency has been reported in some cases.
Identifier: ORPHA:329336
Parent terms: is a Rare syndromic genetic deafness; is a Mitochondrial oxidative phosphorylation disorder due to a large-scale single deletion of mitochondrial DNA; is a Neurometabolic disease; is a Mitochondrial myopathy; is a Rare genetic neuromuscular disorder with ocular motility/alignment anomaly; is a Rare neuromuscular disorder with ocular motility/alignment anomaly

Associated genes (2):
- RNASEH1 (ribonuclease H1): disease-causing germline mutation(s) (loss of function), PMID:26094573
- RRM2B (ribonucleotide reductase regulatory TP53 inducible subunit M2B): disease-causing germline mutation(s), PMID:23107649
